PMC5120258-srep37393-s5.xlsx-All-UP
Homo sapiens, Enrichr library Rummagene signatures

Study: PMC5120258
Set type: gene sets mined from supplementary tables of open-access papers
Resource: https://rummagene.com/

Labelled up (468):
FOXB1, SLITRK3, DNAJC22, SLC30A3, TMEM102, DMRT2, NEFH, NPBWR1, MT2A, KCNS3, PKMYT1, ALKAL2, VGF, ISL2, DOC2A, CDCP1, TCF21, COL27A1, CELF4, CBX2, PLXNA4, SYT15B, FOXD3, PRMT8, DUSP4,
DLGAP3, PITPNM3, ELAVL3, MYL3, CLYBL, MYO5B, NOC2L, TBX15, SHMT2, SLC35D3, SRRM3, SIX1, CNGA3, FGF8, GDNF, GABRA4, KDELR1, DLX3, RASL10A, TRH, EBF4, ADCYAP1, OTP, LRFN5, HOXB3,
EBF2, NEURL1, UFSP1, ABCB5, TRIM72, HAND1, GBX1, SOX9, PRDM6, NTF3, LRP1, FOXH1, LBX2, RBM20, TAL1, NEUROD2, HOXB7, TBX20, GMDS, HOXC8, NR5A2, LHX1, OVOL1, ELOVL2, DLX4,
TP73, FGF11, IDUA, F12, FAM162B, GSC, CHRND, NPTX1, ZNF511, ADCY4, KISS1R, SNTG2, INSRR, CYP27B1, NTN1, LHX6, SHH, DHH, EMX1, WNT16, ULBP3, OTX1, ECE2, SRCIN1, POU3F2,
PSD, LRAT, APC2, ADCY5, CACNB4, SLC17A7, ITPKA, HMX2, INSM1, RNF220, PTGER3, PALM3, COCH, GRIN3B, S1PR5, DDX31, SCRT1, IRF4, BLK, NAE1, B3GAT2, AMN, EPOP, TAFA2, LHX4,
GPR158, RTBDN, PAQR4, FOXF1, GAD1, ULBP1, RTN4RL2, HOXB9, SCN4B, CYS1, MT1X, ALDH1A3, ESRP1, OPLAH, FGF19, PCGF1, HCN2, WNT6, ICAM5, COL25A1, BUB3, IGF2, PRSS16, CBLN1, CPXM1,
TBR1, CDKN2A, POU4F1, PROX1, CA7, C2CD4B, CBX8, TCHH, PDX1, OLIG3, STMN2, SIX3, TRIM36, ESR1, FNDC1, STAC3, HOXB6, BDNF, NEFL, COXFA4L2, ULBP2, MAST1, ANKRD34B, DLX2, HOOK2,
GATA6, HS3ST1, GNAS, SCNN1G, LHX2, TBX1, FOXD1, TBX18, HTR1B, OSTM1, MKX, RPP25, PPP1R14C, TBX2, LRP2, RAMP2, BARX1, EFNA3, TMEM132B, WNT3, HES5, NRXN2, LRFN2, GJA3, KANK3,
OSR1, CCNO, DCHS2, LMX1B, RGMA, SHE, RGS20, GBX2, RBP7, CLDN5, CHRM4, HPSE2, ACTA1, LHX5, LINGO1, TFAP2A, MAPT, TMEM151A, HOXB5, DLX1, RSPO3, INSM2, GRIN2A, SYT15, SCRT2,
FIGLA, CAMK2N2, MMP9, FDXR, SIM2, NR5A1, GRIN2D, CDX2, DKK2, ESPN, SHOX2, HOXC6, SCAPER, CABP1, BARHL1, TACR1, TLX2, SFRP2, HOXC9, MEIS2, GATA3, SYPL2, EFNA2, KLF14, NOTUM,
HOXC11, ABR, RAB11FIP4, VAX1, CBX4, SOX14, SHISA3, OTX2, HOXC10, CPEB1, CALCA, BHLHE22, CYP26A1, CCKBR, GRIN1, FEZF2, SP6, EGR2, DLL3, SOX7, GALNT14, NXPH4, FOXP2, OXTR, SFRP5,
GABBR2, SLC4A11, RPRM, SFRP1, AMZ1, KCNK13, FLI1, AP1S1, FBXL8, CFAP77, EIF2B5, WNT2B, MINAR1, ROR2, PDE1C, PRDM13, MATCAP1, CFAP92, LGR5, ZIC5, LHX9, POU2F2, SLC6A20, NKX2-1, SMUG1,
PITX1, IGSF9B, RAPGEF4, ADRA2A, PITX2, FGF9, FIP1L1, NKX2-2, KCNK12, DMRT1, PTHLH, KIF26A, NRN1, KCNK9, SNCB, SPON1, ARHGEF1, LTK, PPP1R16A, PRPH, GALR1, GRIK5, C1QL4, GAD2, EBF3,
MNX1, KIRREL2, MLXIPL, SLC8A2, LRRC7, ERG, SYT7, RORB, FLT3, EN1, FEZF1, MYRIP, DPYSL2, INA, SLC10A4, INHBB, MSX1, EPHA6, RASGRF1, PRDM16, NEUROG2, STAC2, EN2, FOXD2, SYNGR3,
DUSP9, NKX6-1, NKAIN4, CDK5R2, ZFP64, RGL3, CACNA1E, EBF1, NKX3-2, MYH11, CHRD, SHISA2, RAX, LEMD1, HES2, AATF, DMRT3, SOX17, CCNA1, CACNG4, NR2E1, YIF1A, SOX6, MEIS1, HAND2,
LRRC43, KCNA2, REEP1, TBX4, ATF3, CHRNB1, KREMEN2, VAX2, SP8, NR2F1, SAMD11, TFAP2C, KCNJ4, TROAP, CDC37, CRTAC1, NKX2-5, B3GNT4, KCNK3, CASZ1, ZFHX4, PDGFRA, NKX2-8, PRDM12, GATA5,
KCNH2, EHBP1, DRD4, UCP1, CFAP61, LTBP4, ZNF536, SALL1, ONECUT2, KLHL35, ARID3C, TRIM67, GAS2L1, NPM3, AVPR1A, ODAD3, GRM4, COL2A1, CHD5, DLX6, CFAP65, FOXI3, KCNG1, HOXA13, DLX5,
ASCL1, TRADD, PTH1R, LRRC26, SLC26A5, ADRA1D, ONECUT1, CNNM1, KIT, GALR2, COMP, HOXB4, ZIC2, ATOH1, TLX1, PAH, FGF5, FAM120B, ARID3A, GMPPA, GARIN5B, HOXC5, GFRA2, ATP1A3, PSMG4,
ARX, LGI3, DDN, TOX2, VPS25, PNMA2, KIFC2, DMRTA2, VSX1, CRYBA2, NPR1, TMEM151B, RCN1, PLPP2, JPH4, KCNC3, ATP1B2, FOXL2
